Organism: Homo sapiens
Source: miEAA, miRTarBase mature

microRNAs (16):
- hsa-miR-1266-3p
- hsa-miR-138-2-3p
- hsa-miR-1538
- hsa-miR-3074-5p
- hsa-miR-33a-5p
- hsa-miR-4307
- hsa-miR-4433a-3p
- hsa-miR-4433b-3p
- hsa-miR-449b-3p
- hsa-miR-4700-3p
- hsa-miR-4745-3p
- hsa-miR-6504-3p
- hsa-miR-6720-3p
- hsa-miR-6807-5p
- hsa-miR-7151-3p
- hsa-miR-7152-5p

microRNA set: ABCB11
